pseudohyphal growth abolished
Schizosaccharomyces pombe, PomBase single-locus phenotype annotations

A cellular process phenotype in which pseudohyphal growth does not occur.

Identifier: FYPO:0000551
Synonyms: abolished pseudohyphal growth; absent pseudohyphal growth
Parent terms: is a abnormal pseudohyphal growth

Genes whose perturbation gives this phenotype (12):
- arp42 (SWI/SNF and RSC complex subunit Arp42): arp42delta (deletion, Other) PMID:19542312
- sgf73 (SAGA complex deubiquitinating submodule subunit Sgf73): sgf73delta (deletion, Other) PMID:19542312
- for3 (formin For3): for3delta (deletion, Other) PMID:19542312
- adn3 (transcription factor Adn3): adn3delta (deletion, Other) PMID:19542312
- snf5 (SWI/SNF complex subunit Snf5): snf5delta (deletion, Other) PMID:19542312
- spo20 (phosphatidylinositol/phosphatidylcholine transfer protein Spo20): spo20delta (deletion, Other) PMID:19542312
- ral2 (Ras1-Scd pathway protein Ral2): ral2delta (deletion, Other) PMID:19542312
- adn2 (transcription factor): adn2delta (deletion, Other) PMID:19542312
- tlg2 (SNARE protein Tlg2): tlg2delta (deletion, Other) PMID:19542312
- ivn1 (aminophospholipid translocase regulatory protein Ivn1): ivn1delta (deletion, Other) PMID:19542312
- ubr1 (N-end-recognizing protein, UBR ubiquitin-protein ligase E3 Ubr1): ubr1delta (deletion, Other) PMID:19542312
- ldb1 (LIM domain binding protein): ldb1delta (deletion, Other) PMID:19542312
